AMP deaminase activity
Caenorhabditis elegans, Gene Ontology annotations

Catalysis of the reaction: AMP + H2O = IMP + NH4+.

Identifier: GO:0003876
Synonyms: adenylate deaminase reaction
Parent terms: is a adenosine-phosphate deaminase activity
Aspect: molecular function
Evidence codes: IBA biological aspect of ancestor; IEA electronic annotation

Genes annotated directly (1):
- ampd-1 (AMP deaminase): enables, IEA; IBA
